Relations of Homo sapiens TTC39C in MSigDB transcription factor motif sets, through Pathway Commons

TTC39C has its expression controlled by LEF1; VSX1.